RXRB (retinoid X receptor beta)
Homo sapiens, TFLink, small-scale evidence

Targets (3):
- LRP1 (LDL receptor related protein 1): electrophoretic mobility shift assay, inferred by curator [HTRI]; PMID 12551936, 22900683
- CBX4 (chromobox 4): chromatin immunoprecipitation assay, inferred by curator [FANTOM4_via_DoRothEA, GTRD]; PMID 10965896, 27924024, 20211142
- ABCG1 (ATP binding cassette subfamily G member 1): chromatin immunoprecipitation assay, electrophoretic mobility shift assay, inferred by curator [GTRD, HTRI]; PMID 11500512, 27924024, 22900683
